autosomal dominant progressive external ophthalmoplegia with mitochondrial DNA deletions 2
Danio rerio, Alliance of Genome Resources disease annotations

A chronic progressive external ophthalmoplegia that has material basis in heterozygous mutation in the SLC25A4 gene on chromosome 4q35.1.

Identifier: DOID:0111517
Synonyms: PEOA2; progressive external ophthalmoplegia, autosomal dominant 2
Parent terms: is a autosomal dominant disease; is a chronic progressive external ophthalmoplegia
Evidence codes: IEA electronic annotation

Associated genes (4):
- si:dkey-251i10.1 (si:dkey-251i10.1): implicated via orthology, IEA based on PET9 (Sce)
- slc25a4 (solute carrier family 25 member 4): implicated via orthology, IEA based on PET9 (Sce), SLC25A4 (Hsa)
- slc25a5 (solute carrier family 25 member 5): implicated via orthology, IEA based on PET9 (Sce)
- slc25a6 (solute carrier family 25 member 6): implicated via orthology, IEA based on PET9 (Sce)
